CCNL1 (Homo sapiens): relations recorded in curated interaction databases

CCNL1 interacts with APP (BioGRID) [PMID 21832049]; APPBP2 (IntAct/BioGRID) [PMID 25416956]; ARGLU1 (IntAct) [PMID 30698747]; BTNL9 (BioGRID) [PMID 33961781]; C12orf57 (BioGRID) [PMID 33961781]; C1orf35 (IntAct/BioGRID) [PMID 32296183]; CASP8 (BioGRID) [PMID 32296183]; CDK11A (IntAct/BioGRID) [PMID 11683997, 11980906, 14623875, 18216018, 23178491, 33961781]; CDK11B (BioGRID) [PMID 33961781, 35831314]; CDK7 (IntAct/BioGRID) [PMID 29568061]; CLSTN1 (IntAct) [PMID 32814053]; CSNK2A1 (IntAct/BioGRID) [PMID 18216018, 32707033, 33961781]; CSNK2A2 (IntAct/BioGRID) [PMID 23455922, 32707033, 33961781]; CSNK2B (BioGRID) [PMID 33961781, 35271311]; CUL1 (BioGRID) [PMID 36278408]; CUL4A (BioGRID) [PMID 36278408]; DVL3 (IntAct/BioGRID) [PMID 32296183]; ESR1 (IntAct/BioGRID) [PMID 31527615]; ESR2 (BioGRID) [PMID 29509190]; FAM133A (IntAct/BioGRID) [PMID 32296183]; FAM76A (BioGRID) [PMID 24981860]; FBXW7 (BioGRID) [PMID 36278408]; H3-3A (BioGRID) [PMID 36089195]; H3-3B (BioGRID) [PMID 36089195]; H3C1 (BioGRID) [PMID 36089195].
CCNL1 interacts with H3C10 (BioGRID) [PMID 36089195]; H3C11 (BioGRID) [PMID 36089195]; H3C12 (BioGRID) [PMID 36089195]; H3C2 (BioGRID) [PMID 36089195]; H3C3 (BioGRID) [PMID 36089195]; H3C4 (BioGRID) [PMID 36089195]; H3C6 (BioGRID) [PMID 36089195]; H3C7 (BioGRID) [PMID 36089195]; H3C8 (BioGRID) [PMID 36089195]; HERC2 (BioGRID) [PMID 29511261]; HMGB1 (IntAct/BioGRID) [PMID 29721183]; HNF4A (BIND) [PMID 14988562]; ISG15 (BioGRID) [PMID 16009940]; JMJD6 (IntAct/BioGRID) [PMID 23455924, 28514442, 33961781]; KMT5C (IntAct/BioGRID) [PMID 24981860]; KRTAP12-2 (IntAct/BioGRID) [PMID 32296183]; LAMP2 (IntAct) [PMID 32814053]; MFAP1 (BioGRID) [PMID 24981860]; NKAPD1 (IntAct/BioGRID) [PMID 32296183]; PARP4 (BioGRID) [PMID 33961781]; PGAM4 (BioGRID) [PMID 33961781]; PRDM6 (IntAct/BioGRID) [PMID 32296183]; PRKN (BioGRID) [PMID 35509820]; PRPF38A (BioGRID) [PMID 24981860]; PRPF40A (IntAct/BioGRID) [PMID 32296183, 32814053].
CCNL1 interacts with RAD51D (IntAct/BioGRID) [PMID 32296183]; RNF4 (BioGRID) [PMID 29180619]; RNPS1 (IntAct/BioGRID) [PMID 26496610, 32296183]; RPSA2 (BioGRID) [PMID 33961781]; RRP1B (IntAct) [PMID 20926688]; RSRP1 (IntAct/BioGRID) [PMID 32296183]; SAP30BP (IntAct/BioGRID) [PMID 32296183, 33961781]; SH3GLB1 (IntAct) [PMID 32814053]; SORBS3 (IntAct/BioGRID) [PMID 32296183]; SREK1IP1 (IntAct/BioGRID) [PMID 32296183]; SRSF1 (IntAct) [PMID 18216018]; SRSF2 (IntAct) [PMID 18216018]; SRSF3 (IntAct) [PMID 18216018]; SRSF4 (IntAct) [PMID 18216018]; SRSF5 (IntAct) [PMID 18216018]; SRSF6 (IntAct) [PMID 18216018]; SRSF7 (IntAct) [PMID 18216018]; TEP1 (BioGRID) [PMID 33961781]; TFIP11 (IntAct/BioGRID) [PMID 25416956]; TP53 (BioGRID) [PMID 32807901]; TRIM67 (BioGRID) [PMID 36215168]; UBE2O (BioGRID) [PMID 33961781]; UBR5 (BioGRID) [PMID 31365120]; ZRANB1 (IntAct/BioGRID) [PMID 32296183, 35944360]; ZRSR2 (IntAct/BioGRID) [PMID 32296183].
CCNL1 is in a complex with CDK11A (IntAct) [PMID 14681455]; CDK11B (IntAct) [PMID 14681455].